Azoospermia
Homo sapiens, DisGeNET, curated associations

UMLS: C0004509
Class: Disease or Syndrome

Associated genes (5):
- SYCP3 (synaptonemal complex protein 3): score 0.63; CTD; 1 papers
- CFTR (CF transmembrane conductance regulator): score 0.50; CTD; 1 papers
- BCL2 (BCL2 apoptosis regulator): score 0.31; CTD; 1 papers
- ALB (albumin): score 0.30; CTD; 1 papers
- MIR506 (microRNA 506): score 0.30; CTD; 1 papers
